# TG(18:3(6Z,9Z,12Z)/20:4(8Z,11Z,14Z,17Z)/22:4(7Z,10Z,13Z,16Z))

Organism: Homo sapiens
Source: Harmonizome dataset HMDB Metabolites of Enzymes
Set type: metabolite
Association: protein-metabolite associations by manual literature curation
Measurement: association by literature curation

Genes (34):
- APOA1 (apolipoprotein A1)
- APOA4 (apolipoprotein A4)
- APOA5 (apolipoprotein A5)
- APOB (apolipoprotein B)
- APOC3 (apolipoprotein C3)
- APOE (apolipoprotein E)
- CD36 (CD36 molecule (CD36 blood group))
- CEL (carboxyl ester lipase)
- CES1 (carboxylesterase 1)
- CETP (cholesteryl ester transfer protein)
- CPT1A (carnitine palmitoyltransferase 1A)
- CPT1B (carnitine palmitoyltransferase 1B)
- CPT2 (carnitine palmitoyltransferase 2)
- DGAT1 (diacylglycerol O-acyltransferase 1)
- DGAT2 (diacylglycerol O-acyltransferase 2)
- LIPA (lipase A, lysosomal acid type)
- LIPC (lipase C, hepatic type)
- LIPE (lipase E, hormone sensitive type)
- LIPF (lipase F, gastric type)
- LIPG (lipase G, endothelial type)
- LPL (lipoprotein lipase)
- MGLL (monoglyceride lipase)
- MOGAT1 (monoacylglycerol O-acyltransferase 1)
- MOGAT2 (monoacylglycerol O-acyltransferase 2)
- MOGAT3 (monoacylglycerol O-acyltransferase 3)
- MTTP (microsomal triglyceride transfer protein)
- P4HB (prolyl 4-hydroxylase subunit beta)
- PLB1 (phospholipase B1)
- PNLIP (pancreatic lipase)
- PNLIPRP1 (pancreatic lipase related protein 1)
- PNLIPRP2 (pancreatic lipase related protein 2 (gene/pseudogene))
- PNPLA3 (patatin like domain 3, 1-acylglycerol-3-phosphate O-acyltransferase)
- PNPLA4 (patatin like domain 4, phospholipase and triacylglycerol lipase)
- SLC27A1 (solute carrier family 27 member 1)

Link: http://www.hmdb.ca/metabolites/HMDB53200
